Organism: Homo sapiens
Source: DSigDB
Evidence: text mining of abstracts

Genes named with it (154):
- LCN2: PMID 24570342, 24570342, 22712839, 22418433, 22418433
- SYP (synaptophysin): PMID 21911210, 21031558, 24114934, 21424738, 21368026, 22178982
- SST: PMID 22147011, 21618219, 23426667, 23807295, 20849929, 20153669
- CA3: PMID 21128083, 22357869, 21292979, 21233041, 24647960, 22612804
- TLR3: PMID 24710104, 23873932, 21451502, 21716324, 21716324
- ATF3 (activating transcription factor 3): PMID 23531559, 23891533, 23891533, 24474789, 24474789
- MMP9: PMID 22003398, 21808640, 21502320, 21502320, 24065232, 24340014
- SOD1: PMID 23063365, 25107988, 21586603, 20623531, 24474789, 23771029
- NFKBIA (NFKB inhibitor alpha): PMID 20106524, 19897746, 20052674, 20726719, 20623531, 20302967
- XIAP (X-linked inhibitor of apoptosis): PMID 21344491, 20623531, 22249179, 21347231, 21375523, 23435429
- TLR4: PMID 20855868, 22156202, 22777012, 21718772, 19887565, 22382990
- MAPK3: PMID 24068831, 24192237, 21466805, 24398098, 24398098, 22575681
- VIP: PMID 21324006, 21324006, 21618219, 20504934, 23807295, 20153669
- IKBKG: PMID 22156202, 21746883, 23135727, 21138416, 23123196, 20065354
- MTOR: PMID 23708516, 23964198, 22196333, 24139800, 21426346, 21403402
- ARTN: PMID 25031408, 25031408, 23283322, 22155051, 23185507, 23185507
- MTG1: PMID 24489751, 20483622, 22950019, 21097612, 20639196, 22372944
- TGM2: PMID 23185316, 23185316, 24477458, 24477458, 22203995, 22203995
- APP: PMID 21195138, 24155308, 21389247, 23283322, 24252227, 24373286
- CCL4L2: PMID 24297735, 23812431, 23812431, 21031135, 20139367, 24606736
- CHUK: PMID 22110409, 21552325, 24582884, 24155403, 20018862, 21115974
- VCAM1: PMID 23296075, 23296075, 22824149, 22842493, 21618526, 22570747
- PTK2B: PMID 23613163, 23613163, 20607729, 19887565, 23259744, 24090963
- PVALB: PMID 22243754, 20375246, 23843539, 23658174, 20629984, 22431345
- CASP8: PMID 22095280, 21433042, 23494753, 22923501, 21525013, 21722370
- VEGFA: PMID 22406922, 23002344, 23319134, 23319134, 24067439
- CALB1: PMID 22750325, 25009471, 20393820, 20091888, 20674511, 24392579
- SLC32A1 (solute carrier family 32 member 1): PMID 20384812, 21933866, 21933866, 22490609, 21466805, 20384779
- HSPA4: PMID 21338436, 20876215, 21698270, 23769970, 21887328, 19610105
- FGF13: PMID 23529843, 23529843, 23144793, 23144793, 23671620
- KCNC1: PMID 23118559, 21943606, 21472817, 23280838, 20849929
- PLAU: PMID 22230667, 19679180, 21436843, 22634011, 21350211, 21968049
- REG3A: PMID 22406187, 22406187, 21073549, 22903185, 20153669
- CSF2: PMID 24504595, 24010952, 24010952, 23186553, 20539014, 21763497
- HPD: PMID 20053849, 24454776, 20095053, 25058656, 24265774, 21660047
- TSC1: PMID 24574959, 21115974, 23347407, 21856005, 21980136, 21432943
- PLA2G7: PMID 22770513, 24243104, 20421980, 22666191, 20711475, 24068831
- HDAC2: PMID 20001970, 20388487, 20388487, 21185901, 22418433
- FN1: PMID 23021793, 21763242, 22824149, 23482348, 23454124
- IRF6 (interferon regulatory factor 6): PMID 20975042, 23536318, 22156202, 20534538, 22777012, 22844121
- P3H3: PMID 21216972, 23271966, 21929290, 23615914, 24509793, 23247593
- ARHGEF7: PMID 23326494, 22435556, 24900739, 20357096, 19924814, 20106524
- BCL10: PMID 20855880, 21700900, 22579587, 23766559, 20466000
- PTEN: PMID 20079353, 24582904, 24795563, 22572802, 24470394, 24201777
- GCH1: PMID 23048145, 22027820, 20951208, 22687395, 22200547, 24586273
- EPHB2: PMID 20413530, 22421359, 21220918, 24206648, 22364742, 21182083
- DECR1: PMID 23761910, 20632379, 22575681, 21111734, 21372137, 22565378
- ATP8A2: PMID 20604979, 23907621, 20807787, 22845723, 23056204, 22295078
- PRDX2: PMID 21437239, 25018697, 21148727, 20419120, 22279216, 22279216
- SND1: PMID 22230667, 24056880, 19839765, 21537326, 21375523, 24793582
- RELA: PMID 24722732, 23972614, 22545750, 24198426, 24038509
- NES: PMID 23688991, 23939048, 22536550, 23671444, 22791629, 24340014
- HEBP1: PMID 23457214, 24682253, 24390086, 22038897, 21884778, 24131734
- TRAF3: PMID 21869881, 21707973, 24464015, 20185819, 21813505, 24788966
- EP300: PMID 24019758, 20639196, 21502374, 23217160, 23027940, 22312446
- CBX8: PMID 22780967, 21270144, 23070952, 23070952, 23876794, 23876794
- BAX: PMID 22285251, 21660047, 20032510, 21746883, 21525013
- SLC6A3: PMID 23428796, 22542190, 21219474, 21439946, 21439946, 22055010
- REG1A: PMID 20808894, 21233041, 20668201, 22989917, 21145044, 21097874
- F9: PMID 20032510, 23727063, 23041330, 24039253, 23555849, 23555849
- CDH2: PMID 21980571, 22681236, 24392579, 24860143, 23619300, 23619300
- TNF (tumor necrosis factor): PMID 23898399, 20231278, 20001970, 19911008, 22649547, 22326584
- CD40LG (CD40 ligand): PMID 23771139, 21808640, 24793582, 20449947, 20449947, 21182083
- SGSM3 (small G protein signaling modulator 3): PMID 24917499, 21102451, 21921033, 20421966, 24206648
- CCL5: PMID 24360910, 20811049, 21490675, 21031135, 20126461, 24116893
- KCNB1: PMID 20566856, 23129791, 23325261, 24252178, 23878373, 24477962
- GFAP: PMID 22894000, 20962222, 24895554, 20091888, 20408906, 21671795
- NSG1: PMID 20967882, 19795502, 21289187, 24002330, 23839046, 22298458
- CCK: PMID 22431345, 21618219, 21730010, 21730010, 20153669
- IL3: PMID 20204451, 20204451, 21763497, 22388040, 21831442
- NFKB2: PMID 20231278, 19924814, 23824821, 23148505, 20421348, 22405852
- LNPEP: PMID 24189064, 23686307, 23686307, 20160450, 21900162
- AURKB: PMID 24159822, 20380825, 20380825, 22608069, 21131967, 23667235
- POTEF: PMID 21187345, 20702717, 23213377, 22677040, 23791725, 23251634
- DDR2: PMID 20853516, 22245317, 21714104, 22649026, 19679180, 22988296
- STXBP1: PMID 23671444, 20237317, 20969568, 21368026, 21185901
- MCHR2: PMID 22845867, 20967882, 21605370, 20427671, 20427671
- ELF3 (E74 like ETS transcription factor 3): PMID 24833467, 22666431, 22190866, 24401154, 23402310
- ATM: PMID 24117848, 20170971, 20061417, 21900239, 20065354
- RHO: PMID 23712083, 23111605, 24292518, 20053849, 21338881, 20105236
- IL27 (interleukin 27): PMID 20697425, 21763286, 21419662, 21419662, 21964025, 21565243
- PPT1: PMID 22962286, 22969726, 22063626, 22063626, 23699521, 25083714
- SETD2: PMID 21119667, 24316875, 23185316, 21537326, 24477458, 23667669
- CXCL2: PMID 20001970, 24632845, 24632845, 21900162, 24720889
- ABCA1 (ATP binding cassette subfamily A member 1): PMID 20696316, 24325838, 24326686, 21833580, 23332762, 21921033
- GRM2: PMID 23621154, 23166306, 20970421, 23851254, 24667327, 21056598
- NPY: PMID 20967882, 23167744, 21618219, 23537079, 20231455, 20153669
- ACKR5: PMID 22003398, 21593200, 23371796, 21808640, 19965984, 19965620
- ATP1B1 (ATPase Na+/K+ transporting subunit beta 1): PMID 22732411, 23884168, 20665701, 24976582, 21831442, 20427671
- BDNF-AS (BDNF antisense RNA): PMID 20687200, 22649026, 22649026, 24709025, 21187387, 24732948
- IDE: PMID 22347166, 21613474, 23892131, 22761446, 22705730
- BCL2: PMID 22507836, 21436843, 24833467, 23603904, 23727063, 22666431
- SPARC: PMID 22288381, 21106818, 23684705, 23384605, 20231455
- CACNA1S: PMID 23060786, 22969726, 23440960, 21056598, 21056598, 24117848
- NONO: PMID 23680162, 22832164, 24704514, 20597977, 24640571, 23387476
- IL2 (interleukin 2): PMID 22481964, 22860011, 22860011, 21902060, 21631396
- PPARG: PMID 21119667, 24036940, 19880966, 22406922, 23269273, 24593195
- HTT: PMID 24906892, 24022020, 22363539, 23416527, 24459107, 23167744
- GAD2: PMID 20874778, 20874778, 23852983, 20384812, 22490609, 24992207
- IL4: PMID 22435553, 21885868, 20018848, 21902060, 22565378, 22565378
- EGFR: PMID 21371116, 22823535, 23383347, 20124457, 22580612, 24340014
- SLC25A20: PMID 20445069, 23308241, 21697385, 22641775, 21128083, 21796451
- ICAM1 (intercellular adhesion molecule 1): PMID 22824149, 23371796, 23482348, 23555849, 22111069, 22111069
- ROCK1: PMID 25088420, 23021793, 24581220, 24911373, 20664936
- CASP3: PMID 22507836, 20963827, 22845867, 24252213, 23628465, 24265774
- ISYNA1 (inositol-3-phosphate synthase 1): PMID 22309706, 21305687, 23671620, 21042790, 22654792, 23892131
- COX8C: PMID 21718772, 20180883, 21813505, 24086653, 21769544
- IFNA1: PMID 22013119, 21073708, 22987393, 21964025, 22547704, 20610653
- INS: PMID 24325838, 21346178, 24796965, 19887565, 21885868, 18479783
- SIRT1: PMID 20647536, 20617556, 23075766, 20160011, 21293192, 22069489
- NR2C2: PMID 20393820, 20696840, 21700900, 20875659, 22740410, 20200282
- TNFSF4: PMID 23791017, 23791017, 24486456, 24486456, 23299617
- IL6: PMID 22072757, 19911008, 22988296, 22262690, 24939901, 24591377
- PITX2: PMID 22412847, 21372149, 23659895, 21406087, 20951208
- CXCL1: PMID 22326584, 20519647, 21730010, 24720889, 20139367
- ROS1: PMID 20851712, 24957606, 22750558, 23247593, 21372137
- JUP: PMID 23347699, 21556852, 20012319, 21734105, 24346697
- REL: PMID 20845109, 20697425, 22435556, 20723331, 22006976, 20975042
- CD40: PMID 21555979, 22547704, 23075766, 20449947, 21754991, 23696745
- MAGI2: PMID 23555623, 23271966, 21765477, 21344491, 21525013, 24401154
- SIGLEC7: PMID 22230667, 22435556, 19924814, 21869881, 20026420, 19839765
- STAT3: PMID 22988296, 22492306, 22466650, 24833467, 21344491, 22836752
- CD8A: PMID 21046347, 20643337, 22718766, 22718766, 24860792
- IL12B: PMID 21145044, 20428758, 22733995, 22733995, 22570747, 21778411
- TAOK1: PMID 22718812, 23273993, 22555315, 22006976, 23812430, 22013119
- IRF3: PMID 23418394, 20610653, 24710104, 21138416, 21716324, 24788966
- DAND5: PMID 23297421, 20052674, 20861353, 23873932, 24489103
- OPTN: PMID 20815024, 23417489, 23972614, 21113130, 21041296, 19649704
- POMC: PMID 22137593, 20967882, 21723920, 21902060, 21902060, 23537079
- LIF: PMID 21723920, 23671620, 22612820, 22612820, 22072660
- RNASEH2A: PMID 20980383, 22958822, 23771139, 23117482, 21518757, 21209118
- SH2D3C: PMID 20629984, 20674511, 22420030, 23531559, 24593297, 20851712
- MYC: PMID 23693080, 24833467, 24457827, 22190866, 24464015, 24720889
- MAPK8: PMID 21554942, 21554942, 21350211, 23928643, 24635351, 19959994
- IL1B: PMID 20503182, 22545750, 22069489, 24038509, 20145242
- NGF: PMID 23208118, 22167147, 21916675, 22669154, 25020515, 21215777
- GLRX: PMID 20567926, 20539014, 20539014, 20472709, 21762778, 21762778
- IGKV1-27 (immunoglobulin kappa variable 1-27): PMID 20186265, 20032510, 21555979, 21754991, 21618526, 23070952
- ACP2: PMID 24262208, 23238716, 23771900, 24982149, 20170971, 20394915
- CYP2C8: PMID 21430270, 24488112, 22527345, 22527345, 23491640, 24302727
- HMOX1: PMID 24682253, 24023820, 22038897, 21884778, 24131734
- PTBP2: PMID 22348290, 20861386, 22393021, 21695151, 22493061, 23913578
- IL10: PMID 21764089, 21145044, 21097874, 20805562, 21902060, 23766559
- BCL2L1: PMID 23588592, 20607729, 24762223, 22895565, 24464015, 21811763
- HTR4: PMID 21107539, 23238716, 20561047, 20085755, 20969568, 23454367
- TUBE1 (tubulin epsilon 1): PMID 24498280, 20469596, 19708064, 24956328, 24203698, 20881117
- CD55: PMID 22298338, 20629984, 21618219, 25083714, 21519546, 23447106
- MAPT: PMID 20631843, 20631843, 24860422, 24936422, 24618580, 22565378
- VTRNA1-1: PMID 23111447, 20015699, 22420642, 24462040, 21292836, 25020137
- POLD4: PMID 23811844, 20628157, 20498849, 21593200, 21283629, 23729445
- TP53: PMID 24586185, 23115126, 23115126, 21737676, 21742773, 21742773
- IL13: PMID 24227776, 22449378, 21730010, 24486456, 23299617
- CNTN2: PMID 23791017, 20875659, 23217160, 23135727, 24116893
- NFKB1: PMID 19903538, 20357096, 20231278, 20018862, 20026420, 20001970

Compound: carisoprodol
